microRNA set: GO0042737 drug catabolic process
Species: Homo sapiens
Database: miEAA, miRWalk GO mature

microRNAs (4):
hsa-miR-335-5p, hsa-let-7b-5p, hsa-miR-27b-3p, hsa-miR-26b-5p
